PMC4580625-pone.0138726.s006.xlsx-Immune Molecular modules-E2F1 Mod E2F1
Homo sapiens, Enrichr library Rummagene transcription factors

Study: PMC4580625
Set type: gene sets mined from supplementary tables of open-access papers
Resource: https://rummagene.com/

Genes (99):
LSS SBK1 CDCA5 PCNA CENPF RAB29 NABP2 PTTG2 BYSL FBXO5 FOXM1 TMEM41A HIRIP3 DHCR24 CENPU RACGAP1 CRELD2 MCM6 TOP2A RMDN3 FANCG MTA2 EZH2 MKI67 LRP8
ACOT7 PTTG3P TPX2 UAP1 PKMYT1 ARPC5L CHEK1 ITGB7 CCNF CENPO TCF19 SH2D2A SPINDOC CHAF1B RECQL4 FANCI CHPF YARS1 FASLG RFC3 UNG KIFC1 DONSON ZWINT FEN1
MLC1 SMC2 STMN1 MVD GZMA EBP FANCC SSX2IP MCM2 E2F1 AGK ZWILCH MCM4 UHRF1 PTTG1 ELOVL6 PTPN7 KLHDC4 NUSAP1 CHST12 CD38 CTPS1 CAPN15 WDR76 PIF1
KIFAP3 VANGL1 CDCA7 GMNN PRF1 CLSPN TYMS H2AX ERMP1 KIF11 BIVM KLRD1 DCLRE1A HOXB4 PLK4 CCDC28B MCM3 WDR62 RAB27B RRM2 INTS7 STK39 CDT1 ADA
